Organism: Homo sapiens
Source: INOH, ConsensusPathDB

Genes (132):
- AKT1 (AKT serine/threonine kinase 1)
- AKT2 (AKT serine/threonine kinase 2)
- AKT3 (AKT serine/threonine kinase 3)
- ARAF (A-Raf proto-oncogene, serine/threonine kinase)
- BCL10 (BCL10 immune signaling adaptor)
- BRAF (B-Raf proto-oncogene, serine/threonine kinase)
- CALM1 (calmodulin 1)
- CALM2 (calmodulin 2)
- CALM3 (calmodulin 3)
- CARD11 (caspase recruitment domain family member 11)
- CD247 (CD247 molecule)
- CD28 (CD28 molecule)
- CD3D (CD3 delta subunit of T-cell receptor complex)
- CD3E (CD3 epsilon subunit of T-cell receptor complex)
- CD3G (CD3 gamma subunit of T-cell receptor complex)
- CD4 (CD4 molecule)
- CD80 (CD80 molecule)
- CD86 (CD86 molecule)
- CHUK (component of inhibitor of nuclear factor kappa B kinase complex)
- FOS (Fos proto-oncogene, AP-1 transcription factor subunit)
- FOSB (FosB proto-oncogene, AP-1 transcription factor subunit)
- FOSL1 (FOS like 1, AP-1 transcription factor subunit)
- FOSL2 (FOS like 2, AP-1 transcription factor subunit)
- FYN (FYN proto-oncogene, Src family tyrosine kinase)
- GRB2 (growth factor receptor bound protein 2)
- HLA-DPA1 (major histocompatibility complex, class II, DP alpha 1)
- HLA-DPB1 (major histocompatibility complex, class II, DP beta 1)
- HLA-DQA1 (major histocompatibility complex, class II, DQ alpha 1)
- HLA-DQA2 (major histocompatibility complex, class II, DQ alpha 2)
- HLA-DQB1 (major histocompatibility complex, class II, DQ beta 1)
- HLA-DQB2 (major histocompatibility complex, class II, DQ beta 2)
- HLA-DRA (major histocompatibility complex, class II, DR alpha)
- HLA-DRB1 (major histocompatibility complex, class II, DR beta 1)
- HLA-DRB3 (major histocompatibility complex, class II, DR beta 3)
- HLA-DRB4 (major histocompatibility complex, class II, DR beta 4)
- HRAS (HRas proto-oncogene, GTPase)
- IKBKB (inhibitor of nuclear factor kappa B kinase subunit beta)
- IKBKG (inhibitor of nuclear factor kappa B kinase regulatory subunit gamma)
- ITK (IL2 inducible T cell kinase)
- ITPR1 (inositol 1,4,5-trisphosphate receptor type 1)
- ITPR3 (inositol 1,4,5-trisphosphate receptor type 3)
- JUN (Jun proto-oncogene, AP-1 transcription factor subunit)
- KRAS (KRas proto-oncogene, GTPase)
- LAT (linker for activation of T cells)
- LCK (LCK proto-oncogene, Src family tyrosine kinase)
- MALT1 (MALT1 paracaspase)
- MAP2K1 (mitogen-activated protein kinase kinase 1)
- MAP2K2 (mitogen-activated protein kinase kinase 2)
- MAP3K7 (mitogen-activated protein kinase kinase kinase 7)
- MAPK1 (mitogen-activated protein kinase 1)
- MAPK10 (mitogen-activated protein kinase 10)
- MAPK3 (mitogen-activated protein kinase 3)
- MAPK8 (mitogen-activated protein kinase 8)
- MAPK9 (mitogen-activated protein kinase 9)
- NFKB1 (nuclear factor kappa B subunit 1)
- NFKBIA (NFKB inhibitor alpha)
- NFKBIB (NFKB inhibitor beta)
- NFKBIE (NFKB inhibitor epsilon)
- NRAS (NRAS proto-oncogene, GTPase)
- PDPK1 (3-phosphoinositide dependent protein kinase 1)
- PEDS1 (plasmanylethanolamine desaturase 1)
- PEDS1-UBE2V1 (PEDS1-UBE2V1 readthrough)
- PIK3CA (phosphatidylinositol-4,5-bisphosphate 3-kinase catalytic subunit alpha)
- PIK3CB (phosphatidylinositol-4,5-bisphosphate 3-kinase catalytic subunit beta)
- PIK3CD (phosphatidylinositol-4,5-bisphosphate 3-kinase catalytic subunit delta)
- PIK3R1 (phosphoinositide-3-kinase regulatory subunit 1)
- PIK3R2 (phosphoinositide-3-kinase regulatory subunit 2)
- PLCG1 (phospholipase C gamma 1)
- PLCG2 (phospholipase C gamma 2)
- PPP3CA (protein phosphatase 3 catalytic subunit alpha)
- PPP3CB (protein phosphatase 3 catalytic subunit beta)
- PPP3CC (protein phosphatase 3 catalytic subunit gamma)
- PPP3R1 (protein phosphatase 3 regulatory subunit B, alpha)
- PRKCQ (protein kinase C theta)
- PSMA1 (proteasome 20S subunit alpha 1)
- PSMA2 (proteasome 20S subunit alpha 2)
- PSMA3 (proteasome 20S subunit alpha 3)
- PSMA4 (proteasome 20S subunit alpha 4)
- PSMA5 (proteasome 20S subunit alpha 5)
- PSMA6 (proteasome 20S subunit alpha 6)
- PSMA7 (proteasome 20S subunit alpha 7)
- PSMB1 (proteasome 20S subunit beta 1)
- PSMB10 (proteasome 20S subunit beta 10)
- PSMB2 (proteasome 20S subunit beta 2)
- PSMB3 (proteasome 20S subunit beta 3)
- PSMB4 (proteasome 20S subunit beta 4)
- PSMB5 (proteasome 20S subunit beta 5)
- PSMB6 (proteasome 20S subunit beta 6)
- PSMB7 (proteasome 20S subunit beta 7)
- PSMB8 (proteasome 20S subunit beta 8)
- PSMB9 (proteasome 20S subunit beta 9)
- PSMC1 (proteasome 26S subunit, ATPase 1)
- PSMC2 (proteasome 26S subunit, ATPase 2)
- PSMC3 (proteasome 26S subunit, ATPase 3)
- PSMC4 (proteasome 26S subunit, ATPase 4)
- PSMC5 (proteasome 26S subunit, ATPase 5)
- PSMD1 (proteasome 26S subunit, non-ATPase 1)
- PSMD10 (proteasome 26S subunit, non-ATPase 10)
- PSMD11 (proteasome 26S subunit, non-ATPase 11)
- PSMD12 (proteasome 26S subunit, non-ATPase 12)
- PSMD13 (proteasome 26S subunit, non-ATPase 13)
- PSMD2 (proteasome 26S subunit ubiquitin receptor, non-ATPase 2)
- PSMD3 (proteasome 26S subunit, non-ATPase 3)
- PSMD4 (proteasome 26S subunit ubiquitin receptor, non-ATPase 4)
- PSMD5 (proteasome 26S subunit, non-ATPase 5)
- PSMD6 (proteasome 26S subunit, non-ATPase 6)
- PSMD7 (proteasome 26S subunit, non-ATPase 7)
- PSMD8 (proteasome 26S subunit, non-ATPase 8)
- PSMD9 (proteasome 26S subunit, non-ATPase 9)
- RAC1 (Rac family small GTPase 1)
- RAC2 (Rac family small GTPase 2)
- RAC3 (Rac family small GTPase 3)
- RAF1 (Raf-1 proto-oncogene, serine/threonine kinase)
- RASGRP1 (RAS guanyl releasing protein 1)
- RELA (RELA proto-oncogene, NF-kB subunit)
- SOS1 (SOS Ras/Rac guanine nucleotide exchange factor 1)
- SOS2 (SOS Ras/Rho guanine nucleotide exchange factor 2)
- TAB1 (TGF-beta activated kinase 1 (MAP3K7) binding protein 1)
- TAB2 (TGF-beta activated kinase 1 (MAP3K7) binding protein 2)
- TAB3 (TGF-beta activated kinase 1 (MAP3K7) binding protein 3)
- TRAC (T cell receptor alpha constant)
- TRAF6 (TNF receptor associated factor 6)
- TRAV19 (T cell receptor alpha variable 19)
- TRAV29DV5 (T cell receptor alpha variable 29/delta variable 5)
- TRAV8-4 (T cell receptor alpha variable 8-4)
- TRBC1 (T cell receptor beta constant 1)
- TRBV12-3 (T cell receptor beta variable 12-3)
- TRBV7-9 (T cell receptor beta variable 7-9)
- UBE2N (ubiquitin conjugating enzyme E2 N)
- UBE2V1 (ubiquitin conjugating enzyme E2 V1)
- VAV1 (vav guanine nucleotide exchange factor 1)
- ZAP70 (zeta chain of T cell receptor associated protein kinase 70)

Pathway: CD4 T cell receptor signaling
